Compounds and their targets, Probes & Drugs
Organism: Homo sapiens
Each line gives the genes, then the name.

OPRL1 (antagonist; biochemical pActivity 7.75) -> TRAP-101
OPRL1 (biochemical pActivity 6.08); OPRM1 (biochemical pActivity 7.86); OPRD1 (biochemical pActivity 6.49) -> DM3A6S
OPRL1 (biochemical pActivity 6.12); OPRM1 (biochemical pActivity 6.71); OPRD1 (biochemical pActivity 5.94) -> DC6S
OPRL1 (biochemical pActivity 6.29); OPRM1 (biochemical pActivity 7.43); OPRD1 (biochemical pActivity 6.22) -> M3B6S
OPRL1 (biochemical pActivity 7.0; cellular pActivity 7.32) -> [Nphe1]Nociceptin(1-13)NH2
OPRL1 (biochemical pActivity 7.21); KCNH2 (cellular pActivity 4.64) -> ORL1 antagonist 1
OPRL1 (biochemical pActivity 8.01) -> Ac-RYYRWK-NH2 acetate
OPRL1 (biochemical pActivity 8.0; cellular pActivity 8.05) -> [Phe1Ψ(CH2-NH)Gly2]Nociceptin(1-13)NH2
OPRL1 (biochemical pActivity 8.22); KCNH2 (cellular pActivity 5.02); OPRK1 (cellular pActivity 5.01) -> MK-1925
OPRL1 (biochemical pActivity 8.3; cellular pActivity 8.29) -> Cyclo[Cys6,Cys10]N/OFQ(1-13)NH2
OPRL1 (biochemical pActivity 8.72; cellular pActivity 9.54) -> FGGFTGARKSARKLADE
OPRL1 (biochemical pActivity 9.4; cellular pActivity 9.8) -> [(pF)Phe4]Nociceptin(1-13)NH2 acetate
OPRL1 (biochemical pActivity 9.58) -> Cyclo[Cys7,Cys10]N/OFQ(1-13)NH2
OPRL1 (cellular pActivity 10.2) -> PD185266
OPRL1 (cellular pActivity 10.2) -> PD185295
OPRL1 (cellular pActivity 10.26) -> PD185268
OPRL1 (cellular pActivity 10.33) -> Ac-RYYRIK-GGG-K-(NH2)-YAFGYPS-GG
OPRL1 (cellular pActivity 5.04) -> PD179473
OPRL1 (cellular pActivity 5.7) -> PD179526
OPRL1 (cellular pActivity 6.21) -> PD178879
OPRL1 (cellular pActivity 6.34) -> PD181593
OPRL1 (cellular pActivity 6.66) -> H-RYYRIK-NH2
OPRL1 (cellular pActivity 6.98) -> FGGFTRKRKSARKLANQ
OPRL1 (cellular pActivity 7.03) -> EtBut-RYYRIK-NH2
OPRL1 (cellular pActivity 7.04) -> PD185342
OPRL1 (cellular pActivity 7.14) -> PD133324
OPRL1 (cellular pActivity 7.34); OPRM1 (cellular pActivity 6.65) -> PD241635
OPRL1 (cellular pActivity 7.42) -> PD185346
OPRL1 (cellular pActivity 7.42) -> Piv-RYYRIK-NH2
OPRL1 (cellular pActivity 7.48) -> PD180508
OPRL1 (cellular pActivity 7.48) -> MeBut-RYYRIK-NH2
OPRL1 (cellular pActivity 7.54) -> PD180106
OPRL1 (cellular pActivity 7.55) -> T-BuAc-RYYRIK-NH2
OPRL1 (cellular pActivity 7.58) -> NNC 63-0532
OPRL1 (cellular pActivity 7.66) -> Hex-RYYRIK-NH2
OPRL1 (cellular pActivity 7.72) -> PD185340
OPRL1 (cellular pActivity 7.78) -> Bz--RYYRIK-NH2
OPRL1 (cellular pActivity 7.86) -> [D-Asp7,Lys10]N/OFQ(1-13)NH2
OPRL1 (cellular pActivity 7.95) -> IsoBu-RYYRIK-NH2
OPRL1 (cellular pActivity 7.99) -> FGGFTGARKSARKLWNQ
